Organism: Homo sapiens
Source: Enrichr library DisGeNET
Set type: genes associated with a disease
Resource: https://www.disgenet.org

Genes (18):
- KMT2D (lysine methyltransferase 2D)
- PTGS2 (prostaglandin-endoperoxide synthase 2)
- HDAC2 (histone deacetylase 2)
- TP53 (tumor protein p53)
- EGF (epidermal growth factor)
- MUTYH (mutY DNA glycosylase)
- MKKS (MKKS centrosomal shuttling protein)
- ACR (acrosin)
- AXIN2 (axin 2)
- HNF1A (HNF1 homeobox A)
- POLD1 (DNA polymerase delta 1, catalytic subunit)
- APC (APC regulator of Wnt signaling pathway)
- CYP1B1 (cytochrome P450 family 1 subfamily B member 1)
- POLE (DNA polymerase epsilon, catalytic subunit)
- TCF7 (transcription factor 7)
- APCDD1 (APC down-regulated 1)
- UGT1A3 (UDP glucuronosyltransferase family 1 member A3)
- ANOS1 (anosmin 1)

Gene list: Multiple adenomatous polyps
